UCN-01
Homo sapiens, DSigDB

Evidence: kinase inhibitor profiling, MRC panel

Targets (9):
- MARK3 (microtubule affinity regulating kinase 3): 5.0% of control activity at 0.01uM
- PIM3 (Pim-3 proto-oncogene, serine/threonine kinase): 7.0% of control activity at 0.01uM
- PRKAA2 (protein kinase AMP-activated catalytic subunit alpha 2): 8.0% of control activity at 0.01uM
- PHKA2 (phosphorylase kinase regulatory subunit alpha 2): 5.0% of control activity at 0.01uM
- PKN2 (protein kinase N2): 9.0% of control activity at 0.01uM
- CHEK1 (checkpoint kinase 1): 11.0% of control activity at 0.01uM
- STK3 (serine/threonine kinase 3): 2.0% of control activity at 0.01uM
- PRKCA (protein kinase C alpha): 5.0% of control activity at 0.01uM
- PDK1 (pyruvate dehydrogenase kinase 1): 1.0% of control activity at 0.01uM
